Organism: Homo sapiens
Source: CellMarker 2.0
Tissue: Lung
Condition: Non-Small Cell Lung Cancer

Marker genes (1):
- NGFR (nerve growth factor receptor): experiment (PMID 34462276)

Cell type: Cancer cell, Lung, Non-Small Cell Lung Cancer
Cell Ontology: CL:0001064
Papers: Neural Crest-Like Stem Cell Transcriptome Analysis Identifies LPAR1 in Melanoma Progression and Therapy Resistance. Cancer research 2021 (PMID 34462276)
